# microcephaly 21, primary, autosomal recessive

Organism: Homo sapiens
Source: GenCC gene-disease validity submissions

Genes (1):
- NCAPD2 (non-SMC condensin I complex subunit D2): moderate (autosomal recessive, Ambry Genetics); limited (unknown, Labcorp Genetics (formerly Invitae)) PMID:27737959 PMID:28097321; strong (autosomal recessive, PanelApp Australia) PMID:27737959 PMID:28097321

Identifier: MONDO:0054804
